# Breast_Wirapati08_355genes_AURKA_Module

Organism: Homo sapiens
Source: GeneSigDB
Tissue: Breast
Study organism: Human
Platform: multiple platforms
Source paper: PMID 18662380, S3-AURKA1

Supplementary Table 3-AURKA Gene Module; Proliferation gene module; the module was populated by genes being significantly correlated to AURKA  a well-known proliferation-related gene  as determined in a multivariate linear  model from which the corresponding z-scores were combined in a meta-analytical framewo

Genes (355):
ABCA8, ACKR1, ACOT7, ACTL6A, ADH1B, ADRA2A, ADRM1, AK5, ALYREF, ANLN, APOBEC3B, AQP1, ARL6IP1, ASF1B, ASPM, ATAD2, AURKA, AURKB, BIRC5, BLM, BOP1, BORA, BUB1, BUB1B, BYSL,
C7, CABLES2, CALCOCO1, CAV1, CBX7, CCDC167, CCNA2, CCNB1, CCNB2, CCNE1, CCNE2, CCT5, CCT6A, CD302, CD34, CDC20, CDC25A, CDC25B, CDC25C, CDC45, CDC6, CDC7, CDCA3, CDCA5, CDCA8,
CDK1, CDKN3, CDT1, CENPA, CENPE, CENPF, CENPK, CENPM, CENPN, CENPU, CENPW, CEP55, CFAP69, CHAF1B, CHEK1, CKAP2, CKAP5, CKS1B, CKS2, CMC2, CNIH4, COL14A1, COX5A, CRIM1, CRY2,
CSE1L, CSTF1, CTPS1, CTSV, CXCL12, CYBRD1, CYRIB, DBF4, DCAF13, DCN, DDX39A, DEPDC1, DEPDC1B, DERL1, DIAPH3, DIXDC1, DLGAP5, DNAJC9, DNMT1, DNMT3B, DONSON, DPM1, DPT, DSCC1, DSN1,
DST, DTL, DTYMK, E2F1, E2F8, EBP, ECM2, ECT2, ELOC, ENY2, ERCC6L, ESPL1, ESRP1, EXO1, EZH2, FANCA, FANCG, FANCI, FBLN1, FBXO5, FCER1A, FEN1, FIRRM, FLRT2, FMOD,
FOXM1, FRY, FRZB, FXYD1, GEM, GGH, GINS2, GMNN, GMPS, GNG11, GPSM2, GTPBP4, GTSE1, H2AX, H2AZ1, H2AZ2, HDGF, HELLS, HJURP, HMGA1, HMGB2, HMGB3, HMMR, HNRNPA2B1, HNRNPAB,
HPRT1, HTRA1, IGF1, IQGAP3, ITGA7, JAM2, JPT1, KIF11, KIF14, KIF15, KIF18A, KIF20A, KIF23, KIF2C, KIF4A, KIFC1, KNL1, KNSTRN, KNTC1, KPNA2, LAGE3, LAMA2, LAMB2, LAPTM4B, LDB2,
LHFPL6, LIG1, LMNB1, LMNB2, LPAR6, LRP8, LRR1, LRRC17, MAD2L1, MCM10, MCM2, MCM3, MCM4, MCM6, MELK, MFAP4, MIS18A, MKI67, MND1, MRGBP, MRPL13, MRPS17, MTDH, MTERF3, MTFR1,
MTFR2, MTHFD2, MYBL2, MYH11, NCAPG, NCAPG2, NCAPH, NDC80, NEK2, NELFCD, NEMP1, NOL11, NOP16, NOP2, NOP56, NTN4, NTRK2, NUDT1, NUF2, NUP155, NUP205, NUSAP1, OGN, OIP5, OMD,
ORC6, OSBPL2, PAICS, PARPBP, PBK, PCLAF, PCNA, PDGFD, PDGFRL, PDSS1, PDZRN3, PFDN4, PIF1, PIMREG, PKMYT1, PLK1, PLK4, PLPP3, PLSCR4, PNPT1, POC1A, POLA2, POLE2, POLQ, POP7,
PRC1, PRELID3B, PRIM1, PROS1, PSMA6, PSMA7, PSMB2, PSMD12, PSMD14, PSMD2, PSRC1, PTDSS1, PTTG1, PUF60, RAB22A, RAB5IF, RACGAP1, RAD51, RAD51AP1, RAD54B, RAD54L, RAE1, RAI2, RBM38, RBMS3,
RECK, RECQL4, RFC4, RGS5, RMI2, RNASE4, RNASEH2A, RNFT2, RRM2, RUMY1, RUNX1T1, SAC3D1, SACK1D, SETBP1, SFRP4, SH3D19, SHCBP1, SKA3, SLBP, SLC7A5, SLIT2, SMC4, SMOC2, SMS, SNRPA1,
SNRPC, SNRPD1, SNRPF, SNRPG, SPAG5, SPARCL1, SPC24, SPC25, SPRY1, SQLE, SRPK1, SS18L1, STIL, STMN1, STRA13, TACC3, TAF4, TBC1D31, TBC1D7, TCF4, TGFB3, TGFBR2, TICRR, TIMCC, TIMELESS,
TK1, TMEM97, TNS2, TOMM40, TOP2A, TOPBP1, TPI1, TPX2, TRIP13, TROAP, TTK, TUBA1B, TUBG1, TYMS, UBE2C, UBE2S, UBE2T, UBE2V2, UCK2, UHRF1, UNG, VRK1, WDHD1, XPO1, XPOT,
YTHDF1, ZBTB16, ZBTB20, ZCCHC24, ZWINT
